FAAP20 (Homo sapiens): relations recorded in curated interaction databases

FAAP20 interacts with ACBD5 (BioGRID) [PMID 34079125]; ARNT2 (IntAct/BioGRID) [PMID 32296183]; ATN1 (IntAct) [PMID 32814053]; BPIFA1 (IntAct/BioGRID) [PMID 32296183]; CENPS (BioGRID) [PMID 22705371]; CEP170 (IntAct/BioGRID) [PMID 26638075]; CLEC3A (BioGRID) [PMID 33961781]; CRX (IntAct/BioGRID) [PMID 32296183]; CRYAA (IntAct) [PMID 32814053]; CT55 (IntAct/BioGRID) [PMID 32296183]; CTDSP1 (IntAct/BioGRID) [PMID 32296183]; DDIT4L (IntAct/BioGRID) [PMID 32296183]; DIRAS2 (BioGRID) [PMID 33961781]; DNAJC7 (BioGRID) [PMID 33957083]; DUSP21 (IntAct/BioGRID) [PMID 32296183]; DYNC1LI1 (BioGRID) [PMID 28718761]; ELAVL1 (BioGRID) [PMID 19322201]; FAAP100 (BioGRID) [PMID 22343915, 22705371]; FAAP24 (BioGRID) [PMID 22705371]; FANCA (IntAct/DIP/BioGRID) [PMID 22266823, 22343915, 22396592, 22705371, 24910428, 25751062 and 5 more]; FANCB (BioGRID) [PMID 22343915, 22705371, 27986371]; FANCC (IntAct/DIP/BioGRID) [PMID 22266823, 22343915]; FANCD2 (IntAct/DIP) [PMID 22266823]; FANCE (IntAct/DIP/BioGRID) [PMID 22266823, 22343915]; FANCF (BioGRID) [PMID 22343915, 22705371, 27986371].
FAAP20 interacts with FANCG (IntAct/BioGRID) [PMID 22343915, 22705371, 28514442, 33961781]; FANCI (IntAct/BioGRID) [PMID 26496610]; FANCL (BioGRID) [PMID 22343915, 22705371, 24910428]; FANCM (BioGRID) [PMID 22343915, 22705371, 26625197]; FBXW7 (BioGRID) [PMID 27232758, 30789902]; GAR1 (IntAct/BioGRID) [PMID 26496610]; GIPC1 (IntAct) [PMID 32814053]; GOLGA6L9 (IntAct/BioGRID) [PMID 32296183]; GSK3B (BioGRID) [PMID 30789902]; INCA1 (IntAct/BioGRID) [PMID 32296183]; KLK6 (IntAct) [PMID 32814053]; KRTAP6-2 (IntAct/BioGRID) [PMID 32296183]; KRTAP8-1 (IntAct/BioGRID) [PMID 32296183]; LCN2 (IntAct/BioGRID) [PMID 32296183]; LMO2 (IntAct/BioGRID) [PMID 32296183]; LRBA (BioGRID) [PMID 33961781]; LRP2BP (IntAct/BioGRID) [PMID 32296183]; LZTS2 (BioGRID) [PMID 29395067]; MEOX2 (BioGRID) [PMID 32296183]; MOB2 (IntAct/BioGRID) [PMID 32296183]; NAB2 (BioGRID) [PMID 33961781]; NFKBID (IntAct/BioGRID) [PMID 32296183]; NT5C (IntAct/BioGRID) [PMID 28514442, 33961781]; PAK1 (IntAct) [PMID 32814053]; PFDN5 (IntAct/BioGRID) [PMID 32296183].
FAAP20 interacts with PIN1 (BioGRID) [PMID 30789902]; PPP2R5A (BioGRID) [PMID 30789902]; PRDM5 (IntAct/BioGRID) [PMID 32296183]; PRPH (BioGRID) [PMID 34079125]; REL (IntAct/BioGRID) [PMID 32296183]; REV1 (IntAct/BioGRID) [PMID 22266823, 26318859]; RNF43 (BioGRID) [PMID 34702444]; RPS27A (DIP) [PMID 22266823]; S100P (BioGRID) [PMID 33961781]; SERTAD1 (IntAct/BioGRID) [PMID 32296183]; SERTAD3 (IntAct/BioGRID) [PMID 32296183]; SOD1 (IntAct/BioGRID) [PMID 26496610]; TEX11 (IntAct/BioGRID) [PMID 32296183]; TRIB3 (IntAct/BioGRID) [PMID 32296183]; UBA52 (DIP) [PMID 22266823]; UBB (DIP) [PMID 22266823]; UBC (IntAct/DIP/BioGRID) [PMID 22266823, 22343915, 22705371, 25414354, 25799058, 26318859].
FAAP20 is in a complex with FAAP100 (IntAct) [PMID 14681455, 19965384, 22343915, 24773018, 24910428, 31666700]; FANCA (IntAct) [PMID 14681455, 19965384, 22343915, 24773018, 24910428, 31666700]; FANCB (IntAct) [PMID 14681455, 19965384, 22343915, 24773018, 24910428, 31666700]; FANCC (IntAct) [PMID 14681455, 19965384, 22343915, 24773018, 24910428, 31666700]; FANCE (IntAct) [PMID 14681455, 19965384, 22343915, 24773018, 24910428, 31666700]; FANCF (IntAct) [PMID 14681455, 19965384, 22343915, 24773018, 24910428, 31666700]; FANCG (IntAct) [PMID 14681455, 19965384, 22343915, 24773018, 24910428, 31666700]; FANCL (IntAct) [PMID 14681455, 19965384, 22343915, 24773018, 24910428, 31666700].